Organism: Rattus norvegicus
Source: miEAA, GO Annotations indirect mature

microRNAs (1):
- rno-miR-199a-5p

microRNA set: positive regulation of intracellular steroid hormone receptor signaling pathway (GO:0033145)
